Organism: Sus scrofa
Source: Gene Ontology annotations
Aspect: biological process
Evidence codes: IBA biological aspect of ancestor; IEA electronic annotation; ISS sequence or structural similarity

Genes annotated directly (2):
- SOD1 (superoxide dismutase 1): involved in, ISS
- MTM1 (myotubularin 1): involved in, IBA

Genes annotated directly: involved in, IEA (5):
ALDOA, BAG3, CHRNA1, MSTN, PFKM

GO term: muscle cell cellular homeostasis
The cellular homeostatic process that preserves a muscle cell in a stable functional or structural state.
Identifier: GO:0046716
Parent terms: is a cellular homeostasis
